Organism: Rattus norvegicus
Source: Gene Ontology annotations
Aspect: biological process
Evidence codes: IBA biological aspect of ancestor; IEA electronic annotation; IMP mutant phenotype; ISO sequence orthology; ISS sequence or structural similarity

Genes annotated directly (5):
- Men1 (menin 1): involved in, IBA; ISO
- Nr3c1 (nuclear receptor subfamily 3, group C, member 1): involved in, IMP PMID:12917342
- Pabpc1l (poly(A) binding protein, cytoplasmic 1-like): acts upstream of or within, ISO
- Spi1 (Spi-1 proto-oncogene): involved in, ISS; IEA; ISO
- Wdr5 (WD repeat domain 5): involved in, ISS; IBA; ISO

Genes annotated directly: involved in, IBA (4):
- Atad2 (ATPase family, AAA domain containing 2)
- Fam47a (family with sequence similarity 47, member A)
- LOC102552474 (protein FAM47E-like)
- Atad2b (ATPase family, AAA domain containing 2B)

Genes annotated directly: involved in, IEA; ISO (11):
- Ctcfl1 (CCCTC-binding factor like 1)
- Noc2l (NOC2-like nucleolar associated transcriptional repressor)
- Kmt2a (lysine methyltransferase 2A)
- Phf2 (PHD finger protein 2)
- Kat7 (lysine acetyltransferase 7)
- Vps72 (vacuolar protein sorting 72 homolog)
- Macroh2a1 (macroH2A.1 histone)
- Rbbp5 (RB binding protein 5, histone lysine methyltransferase complex subunit)
- Brd7 (bromodomain containing 7)
- Fam47e (family with sequence similarity 47, member E)
- Smarcd1

Genes annotated directly: involved in, ISO (22):
Arid5b, Ash2l, Atf2, Ep300, Glyr1, Hemk2, Kat8, Kdm1b, Kdm2a, Kdm5a, Lcor, Padi2, Prmt3, Rbm14, Sirt7, Smarca4, Smarcb1, Sphk2, Tp53, Trmt112, Wbp2, Znhit1

Genes annotated directly: involved in, ISS; ISO (4):
- Dpy30 (dpy-30 histone methyltransferase complex regulatory subunit)
- Myocd (myocardin)
- Sgf29 (SAGA complex associated factor 29)
- Usp21 (ubiquitin specific peptidase 21)

Further genes annotated to more specific terms (10):
- Aicda (activation-induced cytidine deaminase)
- Apex1 (apurinic/apyrimidinic endodeoxyribonuclease 1)
- Apobec1 (apolipoprotein B mRNA editing enzyme catalytic subunit 1)
- Apobec2 (apolipoprotein B mRNA editing enzyme catalytic subunit 2)
- Egr1 (early growth response 1)
- Ogg1 (8-oxoguanine DNA glycosylase)
- Tet1 (tet methylcytosine dioxygenase 1)
- Tet2 (tet methylcytosine dioxygenase 2)
- Tet3 (tet methylcytosine dioxygenase 3)
- Zmpste24 (zinc metallopeptidase STE24)

GO term: transcription initiation-coupled chromatin remodeling
An epigenetic mechanism of regulation of gene expression that involves chromatin remodeling to capacitate gene expression by either modifying the chromatin fiber, the nucleosomal histones, or the DNA.
Identifier: GO:0045815
Synonyms: chromatin-mediated maintenance of transcription; epigenetic maintenance of chromatin in transcription-competent conformation; maintenance of chromatin in transcription-competent conformation; transciptional initiation-coupled chromatin remodeling; transcription initiation coupled chromatin remodeling; transcription initiation coupled chromatin remodelling
Parent terms: is a positive regulation of gene expression, epigenetic; part of transcription initiation at RNA polymerase II promoter
Child terms with annotated genes: positive regulation of gene expression via chromosomal CpG island demethylation (10)
